Set: regulation of RNA polymerase II transcriptional preinitiation complex assembly (GO:0045898)
Species: Caenorhabditis elegans
Database: WormEnrichr library GO Biological Process 2018
Set type: genes annotated to a Gene Ontology biological process

Genes (9):
- C10G11.8 (AAA+ ATPase domain-containing protein)
- dro-1 (Protein Dr1)
- F56F11.4 (AAA+ ATPase domain-containing protein)
- rpt-1 (26S proteasome regulatory subunit 7)
- rpt-2 (putative 26S proteasome regulatory subunit 4)
- rpt-3 (putative 26S proteasome regulatory subunit 6B)
- rpt-4 (putative 26S proteasome regulatory subunit 10B)
- rpt-5 (26S protease regulatory subunit 6A)
- rpt-6 (26S proteasome regulatory subunit 8)
